Organism: Xenopus laevis
Source: Xenbase phenotype annotations

Genes whose perturbation gives this phenotype (2):
- rmnd5a.L (required for meiotic nuclear division 5 homolog A L homeolog): morpholino injection PMID:35543155
- rmnd5a.S (required for meiotic nuclear division 5 homolog A S homeolog): morpholino injection PMID:35543155

Phenotype: abnormal eye primordium
Abnormality of eye primordium.
Identifier: XPO:0100562
Synonyms: abnormality of eye primordium
